MP:0002144 abnormal B cell differentiation
Mus musculus, Enrichr library MGI Mammalian Phenotype 2017

Set type: genes associated with a phenotype

Genes (87):
- Abl1 (Abl proto-oncogene 1, non-receptor tyrosine kinase)
- Arid3a (AT-rich interaction domain 3A)
- Atp11c (ATPase, class VI, type 11C)
- Avpr1a (arginine vasopressin receptor 1A)
- Bach2 (BTB and CNC homology, basic leucine zipper transcription factor 2)
- Bad (BCL2-associated agonist of cell death)
- Bcl10 (B cell leukemia/lymphoma 10)
- Bcl2 (B cell leukemia/lymphoma 2)
- Bcl3 (B cell leukemia/lymphoma 3)
- Blnk (B cell linker)
- Bmal1 (basic helix-loop-helix ARNT like 1)
- Btk (Bruton agammaglobulinemia tyrosine kinase)
- Cd19 (CD19 antigen)
- Cd22 (CD22 antigen)
- Cd24a (CD24a antigen)
- Cd72 (CD72 antigen)
- Cd74 (CD74 antigen (invariant polypeptide of major histocompatibility complex, class II antigen-associated))
- Cd79a (CD79A antigen (immunoglobulin-associated alpha))
- Cd79b (CD79B antigen)
- Cd81 (CD81 antigen)
- Cxcr4 (C-X-C motif chemokine receptor 4)
- Cyld (CYLD lysine 63 deubiquitinase)
- Dock2 (dedicator of cyto-kinesis 2)
- Elf1 (E74 like ETS transcription factor 1)
- Esr1 (estrogen receptor 1 (alpha))
- Ets1 (Ets proto-oncogene 1, transcription factor)
- Fli1 (Fli1 proto-oncogene, ETS transcription factor)
- Flt3 (FMS-like tyrosine kinase 3)
- Foxp1 (forkhead box P1)
- Gcnt1 (glucosaminyl (N-acetyl) transferase 1, core 2)
- Ifng (interferon gamma)
- Igh-J (immunoglobulin heavy chain, joining region)
- Ighm (immunoglobulin heavy constant mu)
- Igkc (immunoglobulin kappa constant)
- Ikzf1 (IKAROS family zinc finger 1)
- Ikzf3 (IKAROS family zinc finger 3)
- Il5ra (interleukin 5 receptor, alpha)
- Il7r (interleukin 7 receptor)
- Inpp5d (inositol polyphosphate-5-phosphatase D)
- Irf4 (interferon regulatory factor 4)
- Jak1 (Janus kinase 1)
- Jak3 (Janus kinase 3)
- Kat6a (K(lysine) acetyltransferase 6A)
- Kit (Kit proto-oncogene receptor tyrosine kinase)
- Klhl6 (kelch-like 6)
- Lat (linker for activation of T cells)
- Lig4 (ligase IV, DNA, ATP-dependent)
- Malt1 (MALT1 paracaspase)
- Mdm2 (MDM2 proto-oncogene)
- Mgat2 (mannoside acetylglucosaminyltransferase 2)
- Mtor (mechanistic target of rapamycin kinase)
- Mtss1 (MTSS I-BAR domain containing 1)
- Myb (Myb proto-oncogene, transcription factor)
- Nfkb2 (nuclear factor of kappa light polypeptide gene enhancer in B cells 2, p49/p100)
- Nfkbia (nuclear factor of kappa light polypeptide gene enhancer in B cells inhibitor, alpha)
- Pax5 (paired box 5)
- Pfdn1 (prefoldin 1)
- Phc1 (polyhomeotic 1)
- Picalm (phosphatidylinositol binding clathrin assembly protein)
- Pik3cd (phosphatidylinositol-4,5-bisphosphate 3-kinase catalytic subunit delta)
- Pik3r1 (phosphoinositide-3-kinase regulatory subunit 1)
- Plcg2 (phospholipase C, gamma 2)
- Pou2af1 (POU domain, class 2, associating factor 1)
- Prkdc (protein kinase, DNA activated, catalytic polypeptide)
- Ptpn22 (protein tyrosine phosphatase, non-receptor type 22 (lymphoid))
- Ptprj (protein tyrosine phosphatase receptor type J)
- Rag1 (recombination activating 1)
- Rag2 (recombination activating gene 2)
- Rassf5 (Ras association (RalGDS/AF-6) domain family member 5)
- Rgs13 (regulator of G-protein signaling 13)
- Rigi (RNA sensor RIG-I)
- Sfn (stratifin)
- Sh2b2 (SH2B adaptor protein 2)
- Sirt6 (sirtuin 6)
- Sox4 (SRY (sex determining region Y)-box 4)
- Sp3 (trans-acting transcription factor 3)
- Spen (spen family transcription repressor)
- Spi1 (Spi-1 proto-oncogene)
- Tcf12 (transcription factor 12)
- Tcf3 (transcription factor 3)
- Tnfsf13b (tumor necrosis factor (ligand) superfamily, member 13b)
- Traf3 (TNF receptor-associated factor 3)
- Twsg1 (twisted gastrulation BMP signaling modulator 1)
- Xrcc5 (X-ray repair complementing 5)
- Xrcc6 (X-ray repair cross complementing 6)
- Zbtb1 (zinc finger and BTB domain containing 1)
- Zeb1 (zinc finger E-box binding homeobox 1)
